Organism: Homo sapiens
Source: ChEA3, GTEx co-expression library
Content: the 300 genes whose expression follows the factor's most closely across GTEx samples

Co-expressed genes (300):
ZNF569, CGRRF1, THAP9, LIG4, TAPT1, OTUD6B-AS1, DENND5B, TRIM23, TRMT1L, ZNF583, ZNF181, ETFRF1, ADAM15, RCHY1, METTL6, ORC3, ZBED8L, AMN1, TNKS, NEK4, CRBN, ZNF420, MTNAP1, ZKSCAN2, PAIP2,
STK24, ARL14EP, TBC1D10A, KBTBD3, RNH1, CWC15, GIN1, ZNF302, SEMA3F, FSD1L, C10orf88, METRNL, ZNF407-AS1, COA5, MSANTD4, PSTK, SPAST, TARS3, STAT6, ERCC4, LRIF1, SENP2, TCAIM, SH3GL1, THNSL1,
ZFP1, ATF2, GTPBP10, CEP97, TTBK2, TRAPPC13, NKIRAS1, APRT, DPY19L2P3, KLHDC10, ZNF614, RPRD1A, ZNF197, NDUFAF6, PTBP1, CAPN1, PIEZO1, MTMR9, ACTR6, SNAPC5, CDKL3, AP4S1, RNF14, DNAJC18, KPNA5,
LPIN3, SH2D3A, LINC00662, SLC25A43, LMNA, ZKSCAN5, HDIP1, HBS1L, TTC33, PPM1A, ZNF510, ZCRB1, EFNB1, VPS37A, MAP3K6, VBP1, RARG, FAM161B, ACVR2B, AMZ2P1, CTNND1, SEC61A2, MTA2, GET1, DGKA,
CPEB3, ACOT13, ADO, ARHGEF5, ERBB2, LINC00882, ABHD10, PEX12, ISCA1, CORO1B, ZBTB41, HINT3, EBAG9, IPO13, CASTOR3P, SMIM8, SCAMP2, GSPT2, ASNSD1, ARHGEF19, NSL1, CENPV, ANKRD46, LGALS3, LYRM7,
C19orf33, SPINT1, PCMT1, ORC4, ATAD1, RPS6KC1, PAXBP1-AS1, SP4, TATDN3, CCDC88A, FAM227B, NUP42, S100A10, CDCP1, MKRN2, KBTBD6, BCDIN3D-AS1, KLF3, RNPEP, GSTP1, TSPAN14, ARF6, CLCN4, MYL12B, KLF8,
SPRYD7, C2orf69, UQCC6, SLC25A46, SLC25A33, GRN, IGSF3, EIF6, NAA30, PROM2, RPL18A, TSN, RABEP1, SLU7, DNAJC28, ZNF585A, AGGF1, RPL28, LMBRD2, TRAF3IP2, ARMC1, MFF, PKP3, RAB25, TRAF7,
FAM8A1, BMI1, ZNF610, ZNF565, THAP1, CECR2, FAM204A, EFNA4, DCTN4, SLC10A3, NDUFAF7, H2AZ2, CMC2, ZNF568, TDRKH, ZNF546, CEP85L, DNAJC3-DT, SNHG33, AASDHPPT, CCDC126, ST3GAL3, PLSCR3, CD44, VAMP8,
IMMP1L, C6orf132, GPBP1, TIGD7, GRHL2, MRPL50, DNAJC24, POLR3F, PIGP, AMZ2, ZNF542P, ZNF25, MPHOSPH9, PTPRF, PARD6A, PRKD2, RBM48, ZNF253, LNP1, JUP, WASF2, ACYP2, NOTCH1, PLD2, MAPK7,
RWDD2A, SPIRE1, FAM216A, TRADD, ATF6B, FAM228B, LAD1, TERF2, KIF1B, RCC2, ZNF233, LAMB3, UCK1, PPP1R13L, SACK1H, TMBIM1, DICER1-AS1, FAM161A, ZBTB7C, CELSR1, RPLP2, PPP4R2, DIS3L, ALDH16A1, AKTIP,
TM2D3, UBE2W, ZNF596, TEX2, ZNF189, RAB3IP, ZNF415, SGPP1, LYRM2, KLF4, EVPL, VAPB, CUL2, FXR1, IL17RE, MKKS, DNAJC27, BBIP1, TMEM170B, FAM110A, PPP2R3C, CNOT4, FAM169A, ARHGDIA, APH1A,
CNOT7, CWH43, INAVA, MCMDC2, CAPG, PCDH1, DPP8, ESRP1, SMIM13, REEP4, SPATA2, MPC2, ASF1A, LRRC40, ZNF566, DNAJC27-AS1, MVB12A, FAM217B, EXOC5, PPM1B, RPLP1, ZNF555, ATG4C, CD99L2, CEP63

Transcription factor: THAP5 (THAP domain containing 5)
